Organism: Homo sapiens
Source: Harmonizome dataset InterPro Predicted Protein Domain Annotations
Set type: protein domain
Association: protein-protein domain associations by sequence similarity to domain signatures
Measurement: association by computational motif search

Genes (13):
CASP8 CASP4 CASP5 CASP14 CASP3 CFLAR CASP10 CASP9 CASP7 CASP6 CASP12 CASP2 CASP1

Gene set: Peptidase C14A, caspase precursor p45, core
Link: https://www.ebi.ac.uk/interpro/entry/IPR015917
